GO term: negative regulation of multicellular organismal process
Species: Drosophila melanogaster
Database: Gene Ontology annotations
Description: Any process that stops, prevents, or reduces the frequency, rate or extent of an organismal process, the processes pertinent to the function of an organism above the cellular level; includes the integrated processes of tissues and organs.
Identifier: GO:0051241
Synonyms: down regulation of multicellular organismal process; down-regulation of multicellular organismal process; downregulation of multicellular organismal process
Parent terms: is a negative regulation of biological process; is a regulation of multicellular organismal process
Regulates: negatively regulates multicellular organismal process
Child terms with annotated genes: negative regulation of cytokine production (4); negative regulation of epithelial cell migration (3); negative regulation of nervous system process (4); negative regulation of terminal cell fate specification, open tracheal system (3); negative regulation of fusion cell fate specification (2); negative regulation of multicellular organism growth (13); negative regulation of salivary gland boundary specification (8); negative regulation of eclosion (1); negative regulation of muscle contraction (1); negative regulation of photoreceptor cell differentiation (12); negative regulation of organ growth (19); negative regulation of male pigmentation (1); negative regulation of behavior (19); negative regulation of post-embryonic development (2); negative regulation of muscle organ development (5); negative regulation of cell activation (1); negative regulation of corticotropin secretion (1); negative regulation of nervous system development (86); negative regulation of digestive system process (1); negative regulation of imaginal disc-derived wing vein specification (3); negative regulation of blood circulation (3); negative regulation of cardiocyte differentiation (5); negative regulation of germ cell proliferation (4)
Aspect: biological process
Evidence codes: IEA electronic annotation

Genes annotated directly (2):
- crb (crumbs): involved in, IEA
- ago (archipelago): involved in, IEA

Further genes annotated to more specific terms (182):
Rae1, Ilp2, ana, Rchy1, p53, cic, nanos, Ythdf, plum, bero, l(2)gl, Rabex-5, Doa, Spn, Lkr, Syp, mor, bif, Sin3A, Him, CG10508, Ube3a, asRNA:bsAS, Snr1, Fbxl4,
HDAC3, Ptpmeg, Mob2, Fsn, Tl, mir-14, sgg, brat, ttk, RtGEF, Socs36E, heca, nwk, tws, foxo, Ire1, Ptp61F, Mip, WASp, mir-279, TBPH, Abd-B, SkpA, aop, cdi,
Tace, Sdr, Bap60, Strip, MAGE, Ntan1, Octbeta1R, gig, CG32066, unc-104, sd, Tsc1, Bx, InR, CG30392, Srpk79D, CadN, ft, ex, Patr-1, Obp56h, bam, Ilp8, shn, put,
Mad, alph, egr, tor, Lgr3, mr, numb, Ctr9, Src42A, sand, kibra, HDAC1, CG15537, spas, dbo, bab1, Ms, hpo, wts, Dad, SecCl, alka, btl, scb, RasGAP1,
Ac76E, Lk, ed, AdamTS-B, Med, stj, raptor, S6kII, AstC, ena, eve, mir-277, tkv, Nf1, mir-8, erm, sdk, CG5445, spartin, bgcn, ppk, lqf, mir-375, mir-1, tap,
sav, LanA, Fmr1, pnt, Cip4, FMRFa, dpp, Src64B, Pi3K21B, Mer, sty, mir-304, Liprin-gamma, RYa, Rox8, mir-124, pros, Akt, Dh31, CG5554, spict, Git, Fak, polo, Csk,
Tao, fkh, tsh, slmb, Xbp1, Abl, Hsc70-3, trsn, Pi3K92E, aos, lark, Dop1R2, gt, Itgbn, RASSF8, ewg, Grd, CG9636, Mob4, Ktl, salm, Lrrk, hiw, mts, sl,
N, Pten, smg, Galphao, brm, CaMKII, osa
